GO term: bacterial-type flagellum basal body, MS ring
Species: Pseudomonas aeruginosa PAO1
Database: Gene Ontology annotations
Description: One of the rings of the bacterial-type flagellar basal body; a double-flanged ring that anchors the basal body to the cytoplasmic membrane.
Identifier: GO:0009431
Synonyms: flagellar basal body, MS ring; flagellin-based flagellum basal body, MS ring
Parent terms: is a cellular anatomical structure; part of bacterial-type flagellum basal body
Aspect: cellular component
Evidence codes: IEA electronic annotation

Genes annotated directly (1):
- fliF (flagellar MS-ring protein): located in, IEA
